Organism: Homo sapiens
Source: Harmonizome dataset DisGeNET Gene-Disease Associations
Set type: disease
Association: gene-disease associations curated from genetic association studies
Measurement: genetic association by data aggregation from genome-wide association and other genetic association studies

Genes (2317):
AAAS, AACS, AADAC, AATF, ABCA1, ABCA2, ABCB1, ABCB4, ABCB6, ABCC1, ABCC3, ABCC4, ABCG2, ACADM, ACAT1, ACHE, ACIN1, ACKR1, ACKR3, ACO1, ACP1, ACTB, ACTG1, ACTN4, ACTR1B,
ACVRL1, ACY1, ACY3, ADAM10, ADAM12, ADAM17, ADAM23, ADAMTS13, ADAP1, ADCY2, ADCYAP1, ADCYAP1R1, ADGRB1, ADH1A, ADH7, ADIPOQ, ADK, ADM, ADRA2A, ADRB2, ADRB3, AGAP3, AGER, AGO1, AGO2,
AGRP, AGT, AGTPBP1, AHCY, AHI1, AHR, AHSA1, AIMP2, AIPL1, AJAP1, AKR1B1, AKT1, AKT2, AKT3, ALB, ALCAM, ALDH1A1, ALDH1A2, ALDH1A3, ALDOC, ALK, ALKAL2, ALOX12, ALOX15, ALOX5,
ALPI, ALPP, ALX3, AMACR, AMBRA1, ANG, ANGPT2, ANK2, ANXA1, ANXA2, ANXA5, APAF1, APBB1, APBB2, APC, APEH, APH1A, APLN, APLP1, APLP2, APOA1, APOBEC3B, APOC1, APOD, APOE,
APP, APRT, APTX, AR, ARC, ARF3, ARFGEF2, ARG1, ARG2, ARHGAP24, ARHGEF18, ARHGEF2, ARHGEF7, ARID1A, ARID1B, ARID3B, ARMC12, ARNT2, ARR3, ARRB2, ARSA, ARSF, ARSH, ARTN, ASAH2,
ASCC1, ASCL1, ASH1L, ASIC1, ASIC2, ASIC3, ASIC4, ASPA, ASPH, ASPSCR1, ASXL3, ATAT1, ATE1, ATF1, ATF2, ATF3, ATF4, ATF5, ATG5, ATG7, ATL1, ATM, ATN1, ATP13A2, ATP2B4,
ATP7A, ATR, ATRAID, ATRX, ATXN2, ATXN3, ATXN8, AURKA, AURKB, AVP, AXIN2, AXL, B2M, B3GAT1, B3GNT3, B4GALNT1, B4GALT3, BACE1, BACH1, BACH2, BAD, BAG2, BAG3, BAK1, BAMBI,
BAP1, BARD1, BAX, BAZ2A, BBC3, BBS2, BCAR1, BCHE, BCL11A, BCL11B, BCL2, BCL2L11, BCL2L2, BCL2L2-PABPN1, BCO1, BCOR, BCR, BCS1L, BDNF, BECN1, BEX3, BEX4, BGLAP, BGN, BIK,
BIN1, BIRC2, BIRC5, BIRC6, BIRC7, BLK, BLM, BMAL1, BMI1, BMP2, BMP4, BMP6, BMPR1A, BMPR2, BNIP2, BNIP3, BPTF, BRAF, BRCA1, BRD4, BRINP1, BRK1, BSG, BTG2, BTK,
BTRC, C1D, C1orf52, C1QBP, C1QL1, C5, C5AR1, C9orf72, CA1, CA11, CA2, CA8, CA9, CABIN1, CACNA1C, CACYBP, CADM1, CALB1, CALCA, CALCR, CALM1, CALM2, CALM3, CALR, CAMK2B,
CAMK2G, CAMK4, CAMKK2, CAMKMT, CAMP, CAMSAP2, CAMTA1, CAPG, CASP1, CASP10, CASP2, CASP3, CASP4, CASP8, CASP9, CASR, CAST, CASZ1, CAT, CAV1, CAVIN3, CBLIF, CBS, CBX8, CC2D1A,
CCAR2, CCDC174, CCK, CCL18, CCL2, CCL20, CCL5, CCL7, CCM2, CCN2, CCNB1, CCND1, CCND2, CCNE1, CCNG1, CCNG2, CCNT1, CCR2, CCR5, CCR6, CCT4, CD14, CD177, CD19, CD1A,
CD1D, CD226, CD24, CD248, CD274, CD276, CD2AP, CD34, CD38, CD4, CD40, CD40LG, CD44, CD46, CD47, CD55, CD59, CD68, CD80, CD81, CD82, CD86, CD8A, CD9, CD99,
CDA, CDC20, CDC25B, CDC42, CDC6, CDCA2, CDCA5, CDH1, CDH13, CDH2, CDH5, CDK1, CDK11A, CDK11B, CDK2, CDK4, CDK5, CDK5R1, CDK6, CDK7, CDK9, CDKL1, CDKL5, CDKN1A, CDKN1B,
CDKN1C, CDKN2A, CDKN2B, CDKN2C, CDKN2D, CDKN3, CEACAM5, CEBPA, CEBPD, CEBPZ, CEND1, CENPE, CENPF, CENPS, CENPS-CORT, CERK, CERS1, CES2, CFC1, CFL1, CFLAR, CGA, CHAC1, CHAF1A, CHAT,
CHD5, CHD6, CHD9, CHEK1, CHEK2, CHERP, CHGA, CHGB, CHKA, CHL1, CHM, CHMP2B, CHN1, CHN2, CHP1, CHPT1, CHRDL2, CHRNA3, CHRNA4, CHRNA7, CIB1, CIC, CIITA, CIP2A, CIRSR,
CISD1, CISD2, CKAP4, CLCN4, CLEC4D, CLMN, CLN3, CLOCK, CLPB, CLTA, CLTC, CLU, CLYBL, CMA1, CMKLR1, CMPK1, CMPK2, CMYA5, CNBP, CNMD, CNN1, CNOT1, CNR1, CNR2, CNTF,
COASY, COL11A2, COL18A1, COL5A2, COMMD1, COMMD3-BMI1, COMT, COPS4, CORT, COX8A, COXFA4L2, CPD, CPQ, CPZ, CRABP1, CRABP2, CRBN, CREB1, CREBBP, CREM, CRH, CRHR1, CRISP2, CRK, CRKL,
CRLF1, CRMP1, CRP, CRYAB, CRYGC, CRYGD, CRYZ, CS, CSF1, CSF1R, CSF2, CSF3, CSF3R, CSH1, CSH2, CSK, CSNK1E, CST3, CTAG1A, CTAG1B, CTBP2, CTCF, CTCFL, CTH, CTLA4,
CTNNA2, CTNNB1, CTNNBIP1, CTNNBL1, CTSB, CTSD, CTSL, CTTNBP2, CUL1, CUL7, CUL9, CUX1, CX3CL1, CX3CR1, CXADR, CXCL10, CXCL12, CXCL13, CXCL8, CXCR4, CXCR5, CYBB, CYGB, CYLD, CYP19A1,
CYP26A1, CYP26B1, CYP2D6, CYP3A4, CYP3A5, CYTL1, DAB1, DAP, DAPK1, DAPK2, DAPK3, DAXX, DBH, DCC, DCDC2, DCK, DCLK1, DCLK3, DCN, DCTN4, DCTN6, DCX, DDC, DDI1, DDIT3,
DDT, DDX1, DDX4, DEAF1, DECR1, DENR, DEPDC5, DEPP1, DES, DFFA, DFFB, DGCR2, DHCR24, DHDDS, DHPS, DHRS3, DHX58, DHX9, DIABLO, DICER1, DIO3, DISC1, DKK1, DKK3, DLD,
DLG4, DLGAP1, DLGAP5, DLK1, DLL1, DMBT1, DNAAF4, DNAH8, DNAJC10, DNAJC11, DNASE1, DNER, DNLZ, DNM1L, DNM2, DNMT3B, DOCK4, DOCK8, DOT1L, DPP6, DPYS, DPYSL2, DPYSL3, DR1, DRD2,
DSC3, DTNBP1, DTYMK, DUSP13B, DUSP2, DUSP23, DUSP26, DUSP5, DUSP6, DVL1, DVL3, DYM, DYNLL1, E2F1, E2F2, E2F3, E2F4, E2F5, EBF1, EBI3, EBP, ECE1, ECE2, ECEL1, EDC3,
EDIL3, EDN1, EDNRA, EDNRB, EEF1E1, EEF2, EFNB2, EFNB3, EFS, EGF, EGFR, EGLN3, EGR1, EGR2, EHMT2, EIF2AK2, EIF2AK3, EIF3I, EIF4G2, EIF5A, EIF6, ELAVL2, ELAVL4, ELF4, ELK1,
ELOC, ELP1, EML4, EMP3, ENC1, ENDOG, ENDOU, ENO1, ENO2, ENPP2, EPAS1, EPB41, EPCAM, EPHA2, EPHA3, EPHB1, EPHB2, EPHB6, EPO, EPOR, ERAL1, ERAP2, ERBB2, ERBB3, ERBB4,
ERCC1, ERCC4, ERCC5, ERCC6, ERCC8, ERN1, ERP44, ERRFI1, ERVW-1, ESCO1, ESR1, ESR2, ESRRA, ETFA, ETS1, ETV1, ETV4, ETV5, EVI5, EWSR1, EXOSC6, EXTL1, EYA2, EZH2, F10,
F2R, F2RL1, F2RL3, F3, F9, FABP7, FAIM2, FAM107A, FAM163A, FAM3B, FAN1, FANCL, FAS, FASLG, FBXL5, FBXO5, FBXW11, FBXW4, FCGR2A, FCGR3A, FCGR3B, FCN2, FDXR, FFAR1, FGA,
FGF1, FGF13, FGF2, FGF21, FGF6, FGF8, FGFR1, FGFR2, FGFR3, FGFR4, FH, FHIT, FHL2, FIG4, FKBP4, FLI1, FLII, FLNB, FLOT1, FLT1, FLT3, FLT3LG, FLT4, FMR1, FN1,
FNDC5, FOS, FOSB, FOSL1, FOXD3, FOXM1, FOXO1, FOXO3, FOXP1, FOXP2, FOXR1, FPR1, FRMD7, FRS2, FRYL, FST, FTH1, FTMT, FTO, FUBP1, FUS, FXN, FYN, FZD1, FZD5,
FZD6, G6PC1, G6PD, GAB2, GABPA, GABRB2, GABRB3, GABRD, GAD1, GADD45A, GADD45B, GADL1, GAL, GALNT14, GALNT9, GALP, GALR2, GAP43, GAPDH, GAREM2, GART, GAS1, GATA2, GATA3, GATA4,
GATD3, GBA1, GCA, GCG, GCH1, GCHFR, GCLC, GCLM, GCNT1, GDAP1, GDE1, GDF1, GDF2, GDF5, GDNF, GDPD5, GEM, GFAP, GFRA2, GFRA3, GGNBP2, GH1, GHRH, GIGYF1, GJA1,
GJA5, GJB2, GLB1, GLDC, GLI1, GLI2, GLI3, GLP1R, GLRX, GLS, GLS2, GLUD2, GMCL1, GMCL2, GMEB1, GNAS, GNB2, GOLPH3, GORASP1, GPA33, GPC2, GPC3, GPC4, GPM6A, GPR78,
GPX1, GRAP2, GRB10, GRB2, GREM1, GRHL1, GRIA2, GRK2, GRM1, GRM2, GRM3, GRM5, GRM8, GRN, GRP, GRPR, GSK3B, GSR, GSTK1, GSTM1, GSTO1, GSTP1, GSTZ1, GTF2H1, GTSE1,
GUCY2D, GUSB, GYPE, H1-2, H4C1, H4C11, H4C12, H4C13, H4C14, H4C15, H4C16, H4C2, H4C3, H4C4, H4C5, H4C6, H4C8, H4C9, HACE1, HAND2, HAS3, HBB, HBEGF, HCAR3, HCFC1,
HCLS1, HCN3, HCRTR1, HDAC1, HDAC10, HDAC11, HDAC2, HDAC3, HDAC4, HDAC5, HDAC6, HDAC8, HDAC9, HDX, HENMT1, HERC2, HES1, HES2, HES4, HES5, HEXIM1, HEY1, HFE, HGF, HGS,
HHAT, HHIP, HIC1, HIF1A, HIPK2, HK2, HLA-A, HLA-B, HLA-C, HLA-E, HLA-G, HMGA1, HMGA2, HMGB1, HMOX1, HNF4A, HNRNPA1, HNRNPC, HNRNPDL, HNRNPK, HNRNPR, HOXA7, HOXA9, HOXB1, HOXB2,
HOXB3, HOXB4, HOXB5, HOXB6, HOXB7, HOXB8, HOXB9, HOXC11, HOXC6, HOXC9, HOXD1, HOXD13, HOXD8, HOXD9, HP, HPCAL1, HPGDS, HPR, HPRT1, HPSE, HRAS, HSD17B12, HSD17B6, HSF1, HSP90AA1,
HSP90B1, HSPA14, HSPA1A, HSPA1B, HSPA2, HSPA4, HSPA5, HSPA8, HSPA9, HSPB1, HSPB2, HSPB3, HSPB6, HSPB8, HSPD1, HSPE1, HTR1A, HTR1B, HTR2A, HTR2C, HTR4, HTR7, HTRA2, HTT, IAPP,
IARS1, ICA1, ICAM1, ICAM2, ID2, ID3, IDE, IFI27, IFIH1, IFIT2, IFNA1, IFNA13, IFNA2, IFNAR1, IFNAR2, IFNB1, IFNG, IGF1, IGF1R, IGF2, IGF2BP1, IGFBP2, IGFBP3, IGFBP4, IGFBP5,
IGFBP6, IGFBP7, IL11, IL12A, IL12RB1, IL13, IL15, IL18, IL18R1, IL1A, IL1B, IL2, IL21, IL22, IL24, IL2RA, IL2RB, IL3, IL31RA, IL4, IL6, IL6R, IL7, IL7R, ILK,
IMMT, IMP3, INA, INCENP, ING1, ING2, ING5, INSM1, INSR, INSRR, INTS6, IQCJ, IQGAP1, IRAK1, IREB2, IRF1, IRF2, IRS1, IRS2, ISG15, ISL1, ITGA2, ITGA2B, ITGA3, ITGA4,
ITGA5, ITGAV, ITGB1, ITIH4, ITLN1, ITM2B, ITPR1, ITPR2, ITPR3, ITSN1, JAG1, JAK2, JMJD6, JUN, JUNB, JUND, KANK2, KAT2B, KCNAB2, KCNH2, KCNH4, KCNH8, KCNIP3, KCNJ2, KCNJ3,
KCNJ5, KCNQ4, KDM1A, KDM2B, KDM3A, KDM4B, KDM5B, KDM6B, KDR, KHDRBS1, KHSRP, KIDINS220, KIF1A, KIF1B, KIF3C, KIF5B, KIFBP, KIR2DL2, KIR2DS2, KIR3DL1, KIT, KITLG, KLC1, KLF4, KLF6,
KLF9, KLK3, KLRC4-KLRK1, KLRK1, KMT2A, KNG1, KRAS, KRIT1, KRT1, KRT19, KRT20, KRT6A, L1CAM, LAG3, LAMC2, LAMTOR1, LAP3, LBR, LCK, LCMT1, LDHA, LDHB, LDHC, LDLR, LEF1,
LEMD2, LEP, LEPR, LGALS1, LGALS3, LGALS3BP, LGALS4, LGALS7, LGALS7B, LGI1, LGMN, LGR5, LIF, LIFR, LIG1, LIG3, LIG4, LILRB1, LIMK2, LIN28A, LIN28B, LINC02210-CRHR1, LMAN2, LMNA, LMO1,
LMO3, LMO4, LNPEP, LOC102724023, LOC102724250, LOC105371045, LOC105375355, LOXL3, LPAR1, LRG1, LRP1, LRP10, LRP8, LRRC17, LRRC4, LRRK2, LRRN1, LRRN3, LRSAM1, LTA, LYAR, LYN, LYPD5, LYRM4, LZIC,
MAD1L1, MAD2L1, MADD, MAFK, MAG, MAGEA1, MAGEA3, MAGED4, MAGED4B, MAGT1, MANF, MAOA, MAOB, MAP1B, MAP1LC3B, MAP2, MAP2K1, MAP2K4, MAP2K7, MAP3K1, MAP3K12, MAP3K5, MAPK1, MAPK10, MAPK14,
MAPK3, MAPK7, MAPK8, MAPK9, MAPKAP1, MAPKAPK2, MAPT, MARCKS, MARCKSL1, MASTL, MAT1A, MAT2A, MAT2B, MATK, MATR3, MAX, MAZ, MB, MBD2, MCAM, MCAT, MCF2L2, MCHR1, MCHR2, MCL1,
MCM7, MCPH1, MCRS1, MCTS1, MCU, MDK, MDM2, MDM4, MECP2, MED25, MEGF10, MEIS1, MEIS2, MELK, MEMO1, MEN1, MET, METAP2, MFAP1, MFGE8, MFN2, MFSD12, MGAT2, MGAT5, MGAT5B,
MGLL, MGMT, MGST1, MIA, MICA, MICOS10-NBL1, MIF, MLANA, MLF1, MLH1, MLH3, MME, MMP14, MMP2, MMP20, MMP9, MMRN1, MMUT, MNAT1, MNX1, MOK, MOS, MPHOSPH6, MPHOSPH9, MPPED2,
MPST, MPZ, MRC1, MRE11, MRPL28, MS4A1, MSC, MSH2, MSH3, MSH6, MSI1, MSR1, MSRA, MSX1, MT-CO2, MT3, MTAP, MTDH, MTG1, MTHFR, MTHFS, MTOR, MTR, MUC1, MVP,
MXD1, MXD3, MXI1, MYB, MYBL2, MYC, MYCL, MYCN, MYD88, MYEOV, MYO10, MYO5A, MYOG, MZB1, MZF1, N4BP1, NAA50, NAALADL1, NACC1, NAGLU, NAMPT, NANOG, NANS, NAP1L1, NAT1,
NAV1, NAV2, NAV3, NBAS, NBL1, NBPF1, NBPF14, NCAM1, NCAN, NCKAP1, NCOA7, NCOR2, NCS1, NCSTN, NDEL1, NDN, NDRG1, NDRG2, NDUFAF2, NDUFB11, NDUFV2, NECTIN1, NEDD9, NEFH, NEFL,
NEGR1, NELL1, NELL2, NEO1, NES, NEU4, NEUROD1, NEUROG1, NEUROG2, NF1, NF2, NFATC2, NFE2L1, NFE2L2, NFIA, NFIB, NFIC, NFIX, NFKB1, NFYA, NFYB, NGB, NGF, NGFR, NGRN,
NHLH1, NHLH2, NIF3L1, NKAIN2, NKX2-1, NKX2-2, NLGN3, NLK, NLN, NLRP1, NLRP3, NMB, NME1, NME1-NME2, NME2, NME3, NME4, NMNAT2, NNAT, NNMT, NOA1, NOL3, NOP53, NOS1, NOS2,
NOTCH1, NOTCH2, NOTCH3, NOVA2, NOX4, NPAS4, NPC1, NPDC1, NPFF, NPFFR2, NPM1, NPPA, NPRL3, NPTX2, NPY, NPY1R, NPY2R, NPY5R, NQO1, NQO2, NR0B1, NR0B2, NR1I2, NR1I3, NR2E1,
NR3C1, NR4A2, NR4A3, NRAS, NRDC, NRF1, NRG1, NRGN, NRIP1, NRP1, NRP2, NRSN1, NSD1, NSF, NT5C2, NT5C3A, NT5E, NTF3, NTF4, NTN1, NTN4, NTRK1, NTRK2, NTRK3, NTS,
NUBP1, NUCB2, NUCLEOLIN, NUMBL, NUP62, NUP98, NUTM1, NXF1, NXT1, OAZ1, OAZ2, OCA2, ODC1, OGDH, OPN4, OPRK1, OPRL1, OPRM1, OPTN, OSBPL1A, OSCP1, OSM, OTUD4, OXA1L, OXT,
OXTR, P2RX1, P2RX2, P2RX3, P2RX4, P2RX5, P2RX6, P2RX7, P2RY1, P2RY2, P2RY4, P2RY6, P4HB, PA2G4, PABPC1, PABPC4, PACC1, PACRG, PADI4, PAEP, PAG1, PAH, PAK4, PAK5, PAM,
PANK2, PARK7, PARN, PARP1, PARP2, PARP3, PAWR, PAX3, PBX1, PCDH7, PCDHB1, PCF11, PCLAF, PCMT1, PCNA, PCNP, PCSK1, PCSK6, PDCD1, PDGFA, PDGFRA, PDGFRB, PDIA2, PDIA3, PDIK1L,
PDK1, PDLIM5, PDPN, PDXP, PDYN, PEA15, PEBP1, PECAM1, PEG3, PENK, PER1, PER2, PER3, PES1, PEX14, PFKFB3, PGF, PGK1, PGP, PGRMC1, PHB1, PHF20, PHF6, PHGDH, PHLDA1,
PHLDA2, PHOX2A, PHOX2B, PI15, PIAS2, PIK3C2B, PIK3C2G, PIK3CA, PIK3CB, PIK3CD, PIK3CG, PIK3R1, PIK3R2, PIM1, PIN1, PINK1, PIP, PITX3, PIWIL1, PIWIL4, PKMYT1, PKNOX1, PLA2G1B, PLA2G2A, PLA2G4A,
PLA2G6, PLAAT4, PLAT, PLB1, PLCB1, PLEKHG5, PLK1, PLK4, PLXNA2, PMAIP1, PMCH, PML, PMS1, PMS2, PNMT, PNOC, PNP, PNPLA6, PNPT1, POLDIP2, POM121, POMC, POMGNT1, POSTN, POU4F1,
POU4F2, POU5F1, PPARA, PPARD, PPARG, PPARGC1A, PPM1D, PPP1R11, PPP1R12A, PPP1R13L, PPP1R15A, PPP1R2C, PPP2CA, PPP2R2B, PPP3CB, PPP3R1, PPP5C, PPT1, PPT2, PRAF2, PRB1, PRB2, PRDM16, PRDM2, PRDX1,
PRDX2, PRDX3, PRDX5, PREP, PRICKLE1, PRICKLE2, PRIMA1, PRKAA1, PRKAA2, PRKAB1, PRKAR1A, PRKCA, PRKCB, PRKCE, PRKCI, PRKCZ, PRKDC, PRKN, PRL, PRMT1, PRNP, PROM1, PROX1, PRPF31, PRPH,
PRPS1, PRRT2, PRSS55, PRUNE1, PRUNE2, PSEN1, PSEN2, PSENEN, PSIP1, PSMC5, PSMD4, PSMD9, PSMG1, PTBP1, PTBP2, PTCH1, PTCH2, PTEN, PTGDR, PTGER2, PTGES, PTGS2, PTH1R, PTHLH, PTK2,
PTK2B, PTMA, PTN, PTP4A3, PTPA, PTPN1, PTPN11, PTPN14, PTPN22, PTPN5, PTPN6, PTPRA, PTPRC, PTPRD, PTPRF, PTPRT, PTTG1, PVALB, PVR, PXN, PYCARD, QPCT, QPRT, QRICH1, QRSL1,
QSOX2, RAB10, RAB15, RAB1A, RAB1B, RAB29, RAB40B, RAB6B, RAB7A, RAB7B, RAB8A, RABGEF1, RAC1, RACK1, RAD51, RAD52, RAE1, RAF1, RAG1, RALBP1, RALYL, RAMP1, RAN, RAP1A, RAP1B,
RAP2B, RAPGEF1, RAPGEF3, RAPGEF4, RARA, RARB, RARG, RARRES2, RASGRF1, RASL11B, RASSF1, RASSF10, RASSF5, RASSF6, RASSF7, RB1, RBBP4, RBL2, RBM14, RBM14-RBM4, RBM3, RBP7, RBPJ, RBX1, RCAN1,
RCBTB2, RD3, RDM1, RECK, REEP3, REL, RELA, RELN, RENBP, RERE, REST, RET, RETN, RFC1, RFC2, RFLNB, RFX1, RGS14, RGS16, RGS2, RGS4, RGS5, RGS6, RHD, RHO,
RHOT1, RHOV, RIOX2, RIPK1, RITA1, RNF11, RNF19A, RNF8, RNH1, RNPEP, ROBO2, ROCK1, ROCK2, ROR1, ROR2, RORA, RORB, ROS1, RP1, RPE65, RPS20, RPS27A, RPS6KA3, RPS6KB1, RPSA,
RRBP1, RRM2B, RRP1, RRP1B, RSAD2, RSRC1, RTEL1, RTL1, RTN4R, RUNX1, RUNX2, RUNX3, RXRA, RXRB, RYR2, S100A1, S100A10, S100A12, S100A4, S100A6, S100B, S1PR1, S1PR2, SAA1, SAA2,
SAMD1, SARDH, SART1, SART3, SBNO1, SBNO2, SCAPER, SCG2, SCG3, SCGB3A1, SCN10A, SCN1A, SCN7A, SCNN1A, SCO2, SCT, SDC1, SDHA, SDHAF2, SDHB, SDHC, SDHD, SDS, SEC14L2, SEC14L3,
SEC61B, SEL1L, SELE, SELENOS, SELP, SELPLG, SEMA3A, SEMA3B, SEMA4A, SEMA6A, SENP1, SEPTIN1, SERF2, SERPINA5, SERPINE1, SERPINE2, SERPING1, SERPINH1, SESN2, SET, SETD2, SFPQ, SFRP1, SGCB, SGK1,
SGSM3, SH2B1, SH2D3C, SH2D5, SHBG, SHC1, SHC3, SHF, SHMT2, SIAH1, SIGLEC7, SIN3A, SIRPA, SIRT1, SIRT4, SIRT5, SIRT6, SIX1, SKI, SKIL, SKP1, SKP2, SLC11A1, SLC11A2, SLC12A3,
SLC12A9, SLC16A1, SLC16A5, SLC16A7, SLC18A1, SLC18A2, SLC19A1, SLC1A1, SLC1A5, SLC23A2, SLC24A3, SLC25A1, SLC25A21, SLC25A27, SLC2A1, SLC2A3, SLC2A5, SLC30A10, SLC30A3, SLC31A1, SLC34A2, SLC39A8, SLC3A2, SLC44A1, SLC45A1,
SLC52A1, SLC52A2, SLC5A5, SLC6A2, SLC6A3, SLC6A4, SLC6A8, SLC8A3, SLC9A6, SLCO6A1, SLFN11, SLIT2, SLPI, SMAD2, SMAD4, SMAD7, SMARCA4, SMARCB1, SMC2, SMG1, SMN1, SMN2, SMO, SMOC1, SMOX,
SMR3B, SMS, SMUG1, SNAI2, SNAP23, SNAP25, SNCA, SNCAIP, SNCB, SNIP1, SNRPN, SNURF, SNW1, SOAT1, SOCS1, SOCS3, SOD1, SOD2, SOD3, SORD, SORL1, SOS1, SOX10, SOX2, SOX5,
SOX6, SOX9, SP1, SP3, SPARC, SPART, SPG7, SPHK1, SPHK2, SPINK1, SPP1, SPR, SPRY2, SPTBN1, SPZ1, SQSTM1, SRC, SRCIN1, SREBF1, SREBF2, SRGAP3, SRSF1, SRSF3, SRSF6, SSBP1,
SSR2, SST, SSTR2, SSX2, SSX2B, SSX4, SSX4B, ST8SIA1, ST8SIA2, ST8SIA4, STAB1, STAG2, STAT1, STAT2, STAT3, STAT4, STAT5A, STAT5B, STAU1, STC2, STIM1, STIM2, STK11, STK25, STMN1,
STMN2, STMN4, SUB1, SUCLA2, SUGCT, SULF2, SULT1C2, SUMO1, SUZ12, SYK, SYN1, SYNCRIP, SYNJ1, SYNM, SYP, SYT1, SYVN1, TAC1, TACR1, TAF1, TAF12, TAF13, TAF2, TAFAZZIN, TAP1,
TAP2, TAPBP, TARDBP, TAS2R10, TAS2R13, TAS2R16, TAT, TBC1D9, TBCEL, TBP, TBPL1, TBX2, TBX5, TBXA2R, TCERG1, TCF3, TCF4, TCF7, TEAD4, TEK, TENM2, TERF2, TERF2IP, TERT, TESC,
TFAP2B, TFAP2C, TFAP2E, TFAP4, TFE3, TFEB, TFPI2, TFRC, TGFA, TGFB1, TGFB2, TGFBI, TGFBR1, TGFBR2, TGFBR3, TGFBR3L, TGM2, TH, THBS1, THBS2, THPO, THRA, THY1, TIAM1, TICAM2,
TIMP1, TIMP2, TIMP3, TIPE2, TLE1, TLK2, TLR2, TLR3, TLR4, TLR9, TLX1, TLX2, TMED2, TMED7, TMED7-TICAM2, TMEM132D, TMEM59, TMEM97, TMOD1, TMPRSS15, TMSB10, TMSB15A, TMSB15B, TMSB4X, TNC,
TNF, TNFAIP1, TNFRSF10B, TNFRSF10C, TNFRSF10D, TNFRSF1B, TNFRSF25, TNFRSF8, TNFRSF9, TNFSF10, TNFSF11, TNFSF9, TNIP1, TNKS, TOB1, TOP1, TOP2A, TOP2B, TOR2A, TP53, TP53BP2, TP53INP1, TP63, TP73, TPCN1,
TPD52, TPH1, TPI1, TPM3, TPP1, TPPP, TPPP2, TPPP3, TPT1, TPX2, TRAF2, TRAP1, TRAT1, TREX1, TRH, TRIB3, TRIM13, TRIM16, TRIM24, TRIM32, TRIM59, TRPA1, TRPC1, TRPC3, TRPM2,
TRPM7, TRPM8, TRPV1, TSACC, TSC1, TSC2, TSPAN3, TSPAN31, TSPAN5, TSPAN8, TSPO, TSPYL2, TTL, TTLL1, TTR, TUBB2B, TUBB3, TUBB4A, TWIST1, TWSG1, TXN, TXNDC17, TXNDC5, TXNIP, TXNRD1,
TYMP, TYMS, TYR, TYRP1, UBA7, UBB, UBC, UBE2C, UBE2I, UBE2N, UBE3A, UBE3B, UBE4A, UBE4B, UBL5, UBQLN1, UBXN11, UCHL1, UCK1, UCK2, UCP2, UCP3, ULK1, UNC45A, UNC5D,
UQCRFS1, URGCP, USO1, USP14, USP24, USP7, USP9X, UTF1, UTRN, UTS2, UVRAG, VANGL2, VAV1, VCAM1, VCAN, VCX3A, VDAC1, VDR, VEGFA, VEGFC, VEGFD, VGF, VHL, VIM, VIP,
VIPR1, VIPR2, VMA22, VPS35, VRK2, VSNL1, VTN, WARS1, WARS2, WAS, WASF3, WASHC5, WDR26, WDR5, WDTC1, WEE1, WIF1, WLS, WNK1, WNT1, WNT3, WNT3A, WNT5A, WNT7A, WSB1,
WT1, WWC1, WWOX, WWTR1, XAB2, XAF1, XBP1, XCL1, XIAP, XK, XPA, XPNPEP1, XPO5, XPR1, XRCC4, XRCC6, XRN1, YAP1, YARS1, YBX1, YEATS4, YME1L1, YWHAZ, ZAR1, ZBTB17,
ZBTB38, ZBTB48, ZC3H12A, ZEB1, ZFHX3, ZFPM2, ZKSCAN7, ZMAT3, ZMYND10, ZNF197, ZNF236, ZNF281, ZNF331, ZNF346, ZNF423, ZNRD2, ZSCAN10

Gene set: Neuroblastoma
A neuroblastic tumor characterized by the presence of neuroblastic cells, the absence of ganglion cells, and the absence of a prominent Schwannian stroma formation.. A common neoplasm of early childhood arising from neural crest cells in the sympathetic nervous system, and characterized by diverse clinical behavior, ranging from spontaneous remission to rapid metastatic progression and death. This tumor is the most common intraabdominal malignancy of childhood, but it may also arise from thorax, neck, or rarely occur in the central nervous system. Histologic features include uniform round cells with hyperchromatic nuclei arranged in nests and separated by fibrovascular septa. Neuroblastomas may be associated with the opsoclonus-myoclonus syndrome. (From DeVita et al., Cancer: Principles and Practice of Oncology, 5th ed, pp2099-2101; Curr Opin Oncol 1998 Jan;10(1):43-51)|A common neoplasm of early childhood arising from neural crest cells in the sympathetic nervous system, and characterized by diverse clinical behavior, ranging from spontaneous remission to rapid metastatic progression and death. This tumor is the most common intraabdominal malignancy of childhood, but it may also arise from thorax, neck, or rarely occur in the central nervous system. Histologic features include uniform round cells with hyperchromatic nuclei arranged in nests and separated by fibrovascular septa. Neuroblastomas may be associated with the opsoclonus-myoclonus syndrome (MeSH). (Experimental Factor Ontology, EFO_0000621)
Link: https://www.disgenet.org/browser/0/1/0/C1334953
